GO term: histone deacetylase activity, NAD-dependent
Species: Danio rerio
Database: Gene Ontology annotations
Description: Catalysis of the reaction: N(6)-acetyl-L-lysyl-[histone] + NAD+ + H2O = L-lysyl-[protein] + 2''-O-acetyl-ADP-D-ribose + nicotinamide. This reaction transfers an acetyl group from a histone to NAD, producing nicotinamide.
Identifier: GO:0017136
Synonyms: NAD-dependent histone deacetylase activity; NAD-dependent histone lysine deacetylase activity
Parent terms: is a histone deacetylase activity; is a NAD-dependent protein lysine deacetylase activity
Child terms with annotated genes: histone H4K16 deacetylase activity, NAD-dependent (1); histone H3K18 deacetylase activity, NAD-dependent (1)
Aspect: molecular function
Evidence codes: IBA biological aspect of ancestor; IEA electronic annotation

Genes annotated directly (4):
- si:dkey-103i16.6 (si:dkey-103i16.6): enables, IBA
- sirt2 (sirtuin 2 (silent mating type information regulation 2, homolog) 2 (S. cerevisiae)): enables, IEA; IBA
- sirt3 (sirtuin 3): enables, IBA
- sirt5 (sirtuin 5): enables, IBA

Further genes annotated to more specific terms (1):
sirt7
